# MRNIP

Organism: Homo sapiens
Source: miEAA, miRTarBase mature

microRNAs (120):
- hsa-miR-34c-5p
- hsa-miR-6857-3p
- hsa-miR-6877-3p
- hsa-miR-450a-1-3p
- hsa-miR-4488
- hsa-miR-6787-3p
- hsa-miR-3929
- hsa-miR-4722-3p
- hsa-miR-4439
- hsa-miR-4772-3p
- hsa-miR-30c-1-3p
- hsa-miR-486-3p
- hsa-miR-449b-5p
- hsa-miR-1267
- hsa-miR-3689b-3p
- hsa-miR-6499-3p
- hsa-miR-6831-5p
- hsa-miR-1910-3p
- hsa-miR-668-5p
- hsa-miR-6848-5p
- hsa-miR-552-3p
- hsa-miR-498-5p
- hsa-miR-216a-5p
- hsa-miR-3927-3p
- hsa-miR-665
- hsa-miR-1827
- hsa-miR-3934-5p
- hsa-miR-3913-5p
- hsa-miR-6720-3p
- hsa-miR-6736-3p
- hsa-miR-6746-5p
- hsa-miR-6788-5p
- hsa-miR-3689c
- hsa-miR-1273h-5p
- hsa-miR-6883-5p
- hsa-miR-4423-5p
- hsa-miR-6846-5p
- hsa-miR-4697-5p
- hsa-miR-3714
- hsa-miR-6504-3p
- hsa-miR-6511a-5p
- hsa-miR-377-5p
- hsa-miR-887-5p
- hsa-miR-30c-2-3p
- hsa-miR-6779-5p
- hsa-miR-4633-5p
- hsa-miR-490-3p
- hsa-miR-5690
- hsa-miR-6893-5p
- hsa-miR-383-5p
- hsa-miR-34b-3p
- hsa-miR-6086
- hsa-miR-6807-5p
- hsa-miR-4478
- hsa-miR-449a
- hsa-miR-2467-3p
- hsa-miR-6799-5p
- hsa-miR-4447
- hsa-miR-134-5p
- hsa-miR-3614-5p
- hsa-miR-6819-3p
- hsa-miR-3136-5p
- hsa-miR-1976
- hsa-miR-30b-3p
- hsa-miR-485-5p
- hsa-miR-6808-5p
- hsa-miR-3118
- hsa-miR-4714-3p
- hsa-miR-149-3p
- hsa-miR-7151-3p
- hsa-miR-5571-5p
- hsa-miR-4513
- hsa-miR-7106-5p
- hsa-miR-6500-3p
- hsa-miR-6747-3p
- hsa-miR-34a-5p
- hsa-miR-3622a-3p
- hsa-miR-4652-3p
- hsa-miR-4722-5p
- hsa-miR-6785-5p
- hsa-miR-744-3p
- hsa-miR-1304-3p
- hsa-miR-4649-3p
- hsa-miR-455-3p
- hsa-miR-6501-5p
- hsa-miR-3622b-3p
- hsa-miR-3612
- hsa-miR-4282
- hsa-miR-6890-3p
- hsa-miR-4537
- hsa-miR-4736
- hsa-miR-7851-3p
- hsa-miR-3192-5p
- hsa-miR-532-5p
- hsa-miR-367-5p
- hsa-miR-520f-5p
- hsa-miR-6884-5p
- hsa-miR-4472
- hsa-miR-5694
- hsa-miR-4257
- hsa-miR-1237-5p
- hsa-miR-216b-5p
- hsa-miR-5190
- hsa-miR-4279
- hsa-miR-650
- hsa-miR-6513-5p
- hsa-miR-92a-2-5p
- hsa-miR-3689a-3p
- hsa-miR-6771-5p
- hsa-miR-4728-5p
- hsa-miR-6855-3p
- hsa-miR-6780a-5p
- hsa-miR-4252
- hsa-miR-3122
- hsa-miR-6765-3p
- hsa-miR-4743-3p
- hsa-miR-6516-5p
- hsa-miR-6727-3p
- hsa-miR-6786-3p
- hsa-miR-940
